ERGOLOID
Homo sapiens, Probes & Drugs

Targets (7):
- ADRA1A (adrenoceptor alpha 1A): antagonist; drug target
- ADRA2A (adrenoceptor alpha 2A): antagonist; drug target
- ADRA1B (adrenoceptor alpha 1B): antagonist; drug target
- HTR1B (5-hydroxytryptamine receptor 1B): agonist; drug target
- ADRA1D (adrenoceptor alpha 1D): antagonist; drug target
- ADRA2C (adrenoceptor alpha 2C): antagonist; drug target
- ADRA2B (adrenoceptor alpha 2B): antagonist; drug target
